Organism: Gallus gallus
Source: Gene Ontology annotations
Aspect: biological process
Evidence codes: IEA electronic annotation; ISS sequence or structural similarity

Genes annotated directly (3):
- BRF2: involved in, IEA
- DHX36 (DEAH-box helicase 36): involved in, IEA
- TENM1 (teneurin transmembrane protein 1): involved in, ISS

Further genes annotated to more specific terms (13):
- MAF1
- MTOR (mechanistic target of rapamycin)
- BDP1
- AR (androgen receptor)
- ERCC6 (ERCC excision repair 6, chromatin remodeling factor)
- SF3B1 (splicing factor 3b subunit 1)
- ICE2 (interactor of little elongation complex ELL subunit 2)
- BAZ1B (bromodomain adjacent to zinc finger domain 1B)
- MYBBP1A (MYB binding protein 1a)
- TBP (TATA-box binding protein)
- RPTOR (regulatory associated protein of MTOR complex 1)
- SETD5 (SET domain containing 5)
- SMARCA5 (SWI/SNF related, matrix associated, actin dependent regulator of chromatin, subfamily a, member 5)

GO term: regulation of transcription by RNA polymerase III
Any process that modulates the frequency, rate or extent of transcription mediated by RNA ploymerase III.
Identifier: GO:0006359
Synonyms: regulation of transcription from Pol III promoter; regulation of transcription from RNA polymerase III promoter
Parent terms: is a regulation of DNA-templated transcription
Regulates: regulates transcription by RNA polymerase III
Child terms with annotated genes: negative regulation of transcription by RNA polymerase III (2); positive regulation of transcription by RNA polymerase III (12)
